Gastritis
Homo sapiens, Enrichr library Jensen DISEASES

Set type: genes associated with a disease
Resource: http://diseases.jensenlab.org/

Genes (43):
ATP12A, ATP4A, CBLIF, CCK, CD4, CD40LG, CD79A, CD8A, CDH1, CDX2, CHGA, CXCL8, CYP2C19, DDX53, ELP1, FOXP3, GAST, GHRL, GKN1, HRH2, HSPD1, IL10, IL1RN, IL4, IL6,
MEN1, MUC2, MUC5AC, MUC6, NOD1, NOS2, PGC, PTGS2, PTPN11, REM1, S100A8, SCT, SST, TFF1, TFF2, TLR4, TNF, TP53
